Compound: CID 663143
Species: Homo sapiens
Database: DGIdb

Targets (8):
- CYP3A4 (cytochrome P450 family 3 subfamily A member 4): DTC
- CYP2C19 (cytochrome P450 family 2 subfamily C member 19): DTC
- PAX8 (paired box 8): DTC
- GMNN (geminin DNA replication inhibitor): DTC
- CYP1A2 (cytochrome P450 family 1 subfamily A member 2): DTC
- SMAD3 (SMAD family member 3): DTC
- CYP2C9 (cytochrome P450 family 2 subfamily C member 9): DTC
- IDH1 (isocitrate dehydrogenase (NADP(+)) 1): DTC
